Disease: Pierpont syndrome
Species: Rattus norvegicus
Database: Alliance of Genome Resources disease annotations
Description: An autosomal dominant intellectual developmental disorder that is characterized by distinctive facial characteristics, especially when smiling, plantar fat pads, and other limb anomalies and that has material basis in heterozygous mutation in the TBL1XR1 gene on chromosome 3q26.
Identifier: DOID:0081362
Synonyms: Plantar lipomatosis-facial dysmorphism-developmental delay syndrome; Plantar lipomatosis, unusual facies, and developmental delay; Plantar lipomatosis-unusual facies-developmental delay syndrome; PRPTS
Parent terms: is a autosomal dominant intellectual developmental disorder; is a syndrome; is a lipomatosis; is a Facies; is a Developmental Disabilities
Evidence codes: IEA electronic annotation

Associated genes (1):
- Tbl1xr1 (TBL1X/Y related 1): implicated via orthology, IEA based on TBL1XR1 (Hsa), Tbl1xr1 (Mmu)
